Organism: Drosophila melanogaster
Source: Alliance of Genome Resources curated wild-type expression
Further genes annotated only to more specific terms: 567

Genes expressed here (48):
- Adgf-A (Adenosine deaminase-related growth factor A): (embryonic stage 4, RNA in situ); (embryonic stage 6, RNA in situ); 1 more
- Aldh (Aldehyde dehydrogenase): (embryonic stage 5, RNA in situ); (embryonic stage 4, RNA in situ); 1 more
- CG1103 (uncharacterized protein): (embryonic stage 6, RNA in situ); (embryonic stage 5, RNA in situ); 1 more
- CG13912 (uncharacterized protein): (embryonic stage 5, RNA in situ); (embryonic stage 4, RNA in situ); 1 more
- CG16815 (uncharacterized protein): (embryonic stage 4, RNA in situ); (embryonic stage 5, RNA in situ); 1 more
- CG31909 (uncharacterized protein): (embryonic stage 5, RNA in situ); (embryonic stage 6, RNA in situ); 1 more
- CG32982 (uncharacterized protein): (embryonic stage 5, RNA in situ); (embryonic stage 4, RNA in situ); 1 more
- CG43800 (uncharacterized protein): (embryonic stage 5, RNA in situ); (embryonic stage 6, RNA in situ); 1 more
- CG8654 (uncharacterized protein): (embryonic stage 4, RNA in situ); (embryonic stage 5, RNA in situ); 1 more
- Cpr78Cb (Cuticular protein 78Cb): (embryonic stage 4, RNA in situ); (embryonic stage 5, RNA in situ); 1 more
- dap (dacapo): (embryonic stage 4, RNA in situ); (embryonic stage 5, RNA in situ); 1 more
- DNaseII (Deoxyribonuclease II): (embryonic stage 6, RNA in situ); (embryonic stage 5, RNA in situ); 1 more
- edl (ETS-domain lacking): (embryonic stage 5, RNA in situ); (embryonic stage 6, RNA in situ); 1 more
- fkh (fork head): (embryonic stage 4, RNA in situ); (embryonic stage 6, RNA in situ); 1 more
- Gbs-70E (Glycogen binding subunit 70E): (embryonic stage 5, RNA in situ); (embryonic stage 6, RNA in situ); 1 more
- Hakai (hakai): (embryonic stage 5, RNA in situ) PMID:19682089
- Ilp4 (Insulin-like peptide 4): (embryonic stage 5, RNA in situ); (embryonic stage 6, RNA in situ); 1 more
- ImpE2 (Ecdysone-inducible gene E2): (embryonic stage 4, RNA in situ); (embryonic stage 5, RNA in situ); 1 more
- kni (knirps): (embryonic stage 5, RNA in situ); (embryonic stage 6, RNA in situ); 1 more
- ktub (king tubby): (embryonic stage 4, RNA in situ); (embryonic stage 5, RNA in situ); 1 more
- Lac (Lachesin): (embryonic stage 4, RNA in situ); (embryonic stage 6, RNA in situ); 1 more
- LanA (Laminin A): (embryonic stage 4, RNA in situ); (embryonic stage 5, RNA in situ); 1 more
- Mdr49 (Multi drug resistance 49): (embryonic stage 5, RNA in situ); (embryonic stage 4, RNA in situ); 1 more
- Mes2 (Mesoderm-expressed 2): (embryonic stage 4, RNA in situ); (embryonic stage 5, RNA in situ); 1 more
- MESR3 (Misexpression suppressor of ras 3): (embryonic stage 5, RNA in situ); (embryonic stage 6, RNA in situ); 1 more
- Mkp3 (Mitogen-activated protein kinase phosphatase 3): (embryonic stage 6, RNA in situ); (embryonic stage 5, RNA in situ); 1 more
- Myc (Myc): (embryonic stage 6, RNA in situ); (embryonic stage 4, RNA in situ); 1 more
- ND-15 (NADH dehydrogenase (ubiquinone) 15 kDa subunit): (embryonic stage 4, RNA in situ); (embryonic stage 6, RNA in situ); 1 more
- Nek2 (Nek2): (embryonic stage 4, RNA in situ); (embryonic stage 5, RNA in situ); 1 more
- Nrt (Neurotactin): (embryonic stage 4, RNA in situ); (embryonic stage 6, RNA in situ); 1 more
- phu (phurba tashi): (embryonic stage 4, RNA in situ); (embryonic stage 5, RNA in situ); 1 more
- PolE4 (DNA polymerase epsilon subunit 4): (embryonic stage 4, RNA in situ); (embryonic stage 5, RNA in situ); 1 more
- pont (pontin): (embryonic stage 5, RNA in situ) PMID:11080158
- Prx6c (Peroxiredoxin 6c): (embryonic stage 6, RNA in situ); (embryonic stage 5, RNA in situ); 1 more
- Ptx1 (Ptx1): (embryonic stage 6, RNA in situ); (embryonic stage 5, RNA in situ); 1 more
- RanGAP (Ran GTPase activating protein): (embryonic stage 6, RNA in situ); (embryonic stage 5, RNA in situ); 1 more
- rept (reptin): (embryonic stage 5, RNA in situ) PMID:11080158
- ry (rosy): (embryonic stage 4, RNA in situ); (embryonic stage 6, RNA in situ); 1 more
- Septin5 (Septin 5): (embryonic stage 6, RNA in situ); (embryonic stage 4, RNA in situ); 1 more
- smal (smoke alarm): (embryonic stage 6, RNA in situ); (embryonic stage 5, RNA in situ); 1 more
- sna (snail): (embryonic stage 4, RNA in situ); (embryonic stage 5, RNA in situ); 1 more
- srp (serpent): (embryonic stage 4, RNA in situ); (embryonic stage 6, RNA in situ); 1 more
- Sry-beta (Serendipity beta): (embryonic stage 5, RNA in situ); (embryonic stage 4, RNA in situ); 1 more
- TfIIFalpha (Transcription factor IIFalpha): (embryonic stage 4, RNA in situ); (embryonic stage 6, RNA in situ); 1 more
- tmod (tropomodulin): (embryonic stage 6, RNA in situ); (embryonic stage 5, RNA in situ); 1 more
- Tsp (Thrombospondin): (embryonic stage 4, RNA in situ); (embryonic stage 6, RNA in situ); 1 more
- Ttd14 (TRPL translocation defect 14): (embryonic stage 6, RNA in situ); (embryonic stage 4, RNA in situ); 1 more
- und (uninitiated): (embryonic stage 5, RNA in situ); (embryonic stage 6, RNA in situ); 1 more

Structure: endoderm anlage
Contiguous region of early embryonic cells that will invaginate during gastrulation to form a region of the endoderm (Campos-Ortega and Hartenstein, 1997).
Identifier: FBbt:00005435
Parent terms: is a developing embryonic structure; is a anlage
Child terms with annotated genes: anterior endoderm anlage (492); posterior endoderm anlage (234)
